# small GTPase-mediated signal transduction

Organism: Candidozyma auris
Source: Gene Ontology annotations
Aspect: biological process
Evidence codes: IEA electronic annotation

An intracellular signaling cassette in which a small monomeric GTPase relays a signal.

Genes annotated directly: acts upstream of or within, IEA (49):
- B9J08_005030
- CJI97_000288
- CJI97_003961
- CJI97_000087
- CJI97_003520
- CJI97_000189
- B9J08_000580
- CJI97_000335
- CJI97_000582
- CJI97_003402
- CJI97_003436
- CJI97_001021
- CJI97_002661
- B9J08_003430
- CJI97_001560
- CJI97_003040
- CJI97_002365
- CJI97_003742
- B9J08_001001
- B9J08_003624
- CJI97_000066
- B9J08_003599
- B9J08_000269
- CJI97_003337
- CJI97_004928
- CJI97_003380
- CJI97_001504
- CJI97_001819
- CJI97_002201
- B9J08_004762
- CJI97_003672
- CJI97_005114
- CJI97_000103
- B9J08_003361
- CJI97_004722
- CJI97_001217
- CJI97_003505
- CJI97_001429
- CJI97_005019
- B9J08_005447
- B9J08_004729
- CJI97_004037
- CJI97_002279
- CJI97_000270
- CJI97_005039
- B9J08_001703
- B9J08_000060
- CJI97_004871
- CJI97_000979

Further genes annotated to more specific terms (10):
- IRA2 (Ras GTPase activating protein IRA2)
- B9J08_004955
- B9J08_003878
- B9J08_002829
- B9J08_000549
- B9J08_004757
- RAS1 (Ras family GTPase RAS1)
- CYR1 (adenylate cyclase)
- CDC25
- B9J08_002487

Identifier: GO:0007264
Synonyms: small GTPase mediated signal transduction
Parent terms: is a intracellular signaling cassette
Child terms with annotated genes: Ras protein signal transduction (4); septation initiation signaling (5); Ran protein signal transduction (1)
